ceh-28 (Homeobox protein ceh-28)
Caenorhabditis elegans, GTRD 18.06

Method: at least one ChIP-seq meta-cluster of the factor in the promoter, -1000 to +100 bp from the transcription start site

Bound genes (1783):
nrde-2, col-45, cec-1, agl-1, nuo-1, Y17G7B.18, B0205.9, nhr-90, Y37E3.22, pdhk-2, W05H9.4, pde-12, ifet-1, nhr-57, nhr-132, tbb-2, C23G10.7, 21ur-15547, R04E5.9, B0511.17, sac-2, sup-17, C04A2.16, lron-13, C09H10.11,
Y59E1B.5, ida-1, Y38F2AL.11, rpl-11.2, F37C4.4, Y41C4A.29, T27A8.8, Y92H12BL.1, lgg-1, lem-4, 21ur-15295, sri-5, C26C6.13, pas-4, spt-5, rps-12, C47G2.4, gob-1, Y38F2AL.8, ari-1.1, egl-4, F07H5.5, F47F6.13, 21ur-2361, klc-1,
rom-4, R148.4, C18B12.14, epc-1, chat-1, ccz-1, rps-4, clsp-1, efr-3, eelo-2, rbm-39, igdb-2, nstp-6, F12F6.14, T28F4.4, snf-7, tub-2, rab-18, C31H5.4, F39B2.14, cdk-7, erh-1, dpm-3, Y39G10AR.28, T26C11.9,
T14F9.18, mir-83, hinf-1, mtm-3, lpd-6, Y55F3BR.19, timm-17B.1, cebp-1, C02F4.9, rsl-24D1, nmat-2, Y59A8B.37, Y39B6A.37, Y56A3A.33, rsp-6, vha-3, R07B7.10, Y42H9AR.1, Y61A9LA.10, 21ur-15008, C24H12.4, F08B6.6, F01D5.12, C07H6.2, bir-1,
21ur-7318, 21ur-13, F19B10.14, 21ur-3995, tbb-1, smg-8, T14F9.20, B0310.9, K01A12.t2, ncs-2, C26C6.14, R119.5, C41D11.3, vha-16, ZK994.t2, ceh-7, E03H4.9, mppb-1, ctf-4, F56A11.6, dyb-1, pigw-1, Y41D4A.6, smcr-8, sax-2,
21ur-8870, dlc-1, F54C9.16, C02F4.10, vps-32.1, rpl-35, blos-8, mir-5595, unc-115, 21ur-1581, 21ur-6861, shq-1, arrd-21, 21ur-6759, his-67, skr-21, dscc-1, B0228.7, cup-14, Y57A10A.2, Y71G12B.32, dpy-23, pha-4, taf-11.1, 21ur-10433,
F58D5.13, 21ur-14598, F20G2.2, H14E04.6, cyn-7, F52E1.2, F27C1.16, cut-6, rde-10, W03H9.2, rpl-23A.2, 21ur-13200, T14G11.1, Y39A1A.28, 21ur-7722, Y75B8A.31, C33A12.4, rbmx-2, ZK484.10, asg-2, Y48B6A.18, R160.11, 21ur-6742, nmad-1, Y41D4B.4,
F19C6.11, 21ur-7330, T06D8.17, Y53C12B.1, linc-76, grk-1, 21ur-15398, K01A12.t5, Y53F4B.11, vpat-1, C27C12.1, rps-26, atx-2, K02E2.11, 21ur-12807, F32A11.1, D1046.t1, lin-23, ZK616.65, unc-69, ubc-9, C10F3.16, nfx-1, F59F5.9, mrpl-15,
Y43F8C.5, serp-1.1, 21ur-6651, dgat-2, F27D4.7, ubq-1, mafr-1, C18F10.7, F23F1.5, C47E8.4, lin-54, T10B5.3, pap-1, erfa-1, vps-60, R04F11.2, apb-1, C34C12.2, bath-40, top-2, Y42H9AR.4, Y55B1AR.2, R07E5.6, cnk-1, lact-9,
F16B4.4, hex-3, air-1, hsp-1, F42A10.9, Y43F8C.7, hsr-9, ZK262.16, E01A2.9, C33A12.3, 21ur-944, mir-66, spig-18, ubql-1, arrd-20, F02E9.5, set-6, praf-3, atfs-1, uba-1, linc-27, ska-3, Y75B12B.16, Y49F6B.2, 21ur-15640,
mans-3, Y43F8C.22, pcm-1, cnt-1, hrpu-2, 21ur-15670, zip-4, bre-4, Y73B3A.26, Y47G6A.5, gid-8, 21ur-9826, ostf-4, set-4, Y73B6BL.29, cdk-8, ndab-2, W08E3.4, hsp-3, aha-1, 21ur-3962, pigm-1, B0244.14, C28G1.9, mir-354,
cpt-2, ndub-8, zip-1, lin-40, nhr-88, Y39G8B.2, D1007.20, T07D3.9, pghm-1, snx-6, K08E7.10, pfd-1, ubxn-1, vps-2, unc-14, rund-1, rab-30, nhr-49, C17G10.14, Y48A6C.4, fbxa-37, R04A9.t1, citk-1, K07A3.3, ppm-1.A,
F38E11.25, mrps-28, bpnt-1, sls-2.16, F09G2.14, ttll-4, str-246, ubc-25, W03C9.5, mel-46, 21ur-3158, hmgs-1, F09E5.11, T19E7.26, zhp-4, 21ur-1359, czw-1, ham-3, madd-3, Y38E10A.22, C02B8.6, M02E1.1, 21ur-13232, 21ur-8587, 21ur-8108,
nhr-78, bop-1, crh-1, rsr-2, Y52E8A.6, rpl-22, sgt-1, sip-1, sft-4, E01A2.11, acin-1, F22B3.16, F59A6.11, F09E5.9, Y53G8B.3, mrpl-28, Y53G8B.t1, F17E5.2, srpa-68, W08E12.7, misc-1, sec-61.B, hrpk-1, 21ur-10734, Y24D9A.6,
xbx-6, Y57A10A.13, ZK154.8, T24B8.7, plrg-1, tbx-39, B0272.3, cct-1, F57B7.9, dld-1, nipi-3, kbp-4, F54C4.4, evl-14, DY3.11, ntl-4, pqn-82, 21ur-14338, dot-1.1, vps-51, LLC1.120, K10C3.10, T04A8.8, zfp-3, sym-4,
mdf-2, F54C9.17, pqn-21, lin-66, col-147, 21ur-253, lin-36, Y17G9B.5, rpn-3, dao-5, fcd-2, rps-23, sfxn-1.2, 21ur-10205, Y97E10AL.4, T20F10.2, dnbp-1, Y94H6A.7, F28C10.3, akap-17A, Y38C1AA.1, cyn-4, aps-3, 21ur-8796, orc-3,
F54D10.5, eef-2, hmg-1.1, Y49E10.21, 21ur-5109, eef-1G, 21ur-12120, unc-50, imp-2, txdc-9, reps-1, F36A2.7, F47G4.9, F39E9.10, rab-5, ugt-58, ZK678.t1, ogt-1, R08C7.11, dhs-25, hpr-17, F25H2.4, cbp-1, wshc-2, fkb-6,
ugtp-1, his-15, 21ur-15099, 21ur-6515, B0280.21, Y82E9BR.3, B0393.12, Y39B6A.79, Y48C3A.25, Y69A2AR.t2, T09B4.13, D2030.2, tipn-1, ZK20.8, K07C10.6, R11H6.2, swsn-1, F54D5.9, F16A11.13, arrd-19, Y94H6A.17, cye-1, vps-4, Y73F8A.1173, nol-10,
sma-2, F13C5.2, T23F6.3, sls-2.18, cids-2, mcrs-1, btf-1, snrp-3, btb-3, Y38E10A.24, eea-1, wee-1.3, spas-1, rpl-5, mir-4920, T23B3.1, Y45F3A.1, nduf-9, rbd-1, prp-40, C14B9.10, 21ur-2256, B0511.12, B0524.4, Y48B6A.23,
F35F11.4, F09E5.18, nifk-1, fbxb-85, K07C5.3, C09E7.4, rbm-25, Y87G2A.1, C06E7.4, rps-15, dnc-1, mir-229, akt-2, F17C8.8, 21ur-15445, fbxa-3, rpr-1, mrpl-11, xnd-1, R12C12.6, Y105C5A.1272, C03E10.8, cey-4, cyp-33A1, ekl-4,
ran-5, fust-1, apg-1, 21ur-7600, srw-83, Y45G5AM.9, F54F2.13, F26E4.16, C30B5.2, Y67H2A.9, pqn-27, spr-4, prx-5, F38E11.9, F58E6.17, dpf-3, ZK131.14, T04C10.8, rfc-4, mrg-1, C09E8.1, vha-15, F09G2.2, BE0003N10.6, gsox-1,
21ur-4977, F36A2.9, smr-1, F33C8.9, rsp-1, ckb-4, mrps-21, F56B3.2, rpl-36, pbrm-1, 21ur-9475, haf-3, F26F4.14, R03G5.6, K11H12.8, ubc-6, C08F8.9, lpd-9, elo-8, K04C1.2, msra-1, 21ur-2287, cert-1, aip-1, srh-297,
W06B11.7, arf-6, C54E4.10, fkb-7, W02F12.4, try-5, 21ur-11631, C01A2.4, wip-1, egg-5, acdh-7, K11D2.4, 21ur-15556, 21ur-3341, tax-6, 21ur-2462, lars-1, Y25C1A.t2, Y69A2AR.45, ZK678.11, plc-4, rps-3A, hpo-10, adr-1, W09D10.5,
fib-1, pes-2.1, F31F7.6, Y39A3CL.7, pig-1, gtf-2H3, F58A3.6, phdh-1, sec-24.1, plp-2, ZK1098.3, C33G3.12, mrps-17, 21ur-434, jun-1, T19E7.22, daf-3, fkb-2, rps-14, vha-8, R01B10.2, Y39A3CR.10, C08B6.15, F47F6.15, ech-3,
emb-1, C28G1.2, rsd-3, 21ur-12279, bckd-1A, slc-25A42, 21ur-14027, dnj-28, fbxa-90, clp-6, pmk-2, 21ur-5591, 21ur-11780, C55C3.3, rbg-1, ddx-17, rps-13, F54C9.12, Y94H6A.12, Y52E8A.2, C24G6.12, C17D12.5, mel-26, 21ur-206, col-104,
sph-1, tag-65, eif-3.H, 21ur-15210, nap-1, ZK849.7, urm-1, fipr-17, Y24D9A.9, pola-1, trap-1, Y39B6A.74, Y37E3.21, gut-2, uggt-1, ZK470.11, Y22D7AL.18, Y111B2A.33, ugt-64, immp-2, D1005.4, 21ur-2541, col-38, 21ur-8660, rpa-2,
tlf-1, syx-5, Y41C4A.31, W01D2.9, C10F3.15, syf-2, 21ur-10890, rpl-31, pho-9, 21ur-10547, swsn-6, Y48A5A.3, Y69A2AR.32, C37A2.8, ain-1, Y77E11A.7, C01G10.7, pqn-70, Y48C3A.20, H05C05.1, eif-3.C, C05E4.16, T07D3.2, nhr-92, Y71H2AM.20,
Y48E1C.1, 21ur-6279, eat-16, amph-1, T04C10.7, nfya-1, srd-67, Y53G8AM.8, mdt-19, tgs-1, mat-1, nhr-12, Y60A3A.29, M01H9.4, zfp-1, 21ur-6602, T03G6.5, gex-3, fbxc-54, Y53F4B.39, K07B1.7, ugt-20, F44E5.14, mml-1, C26C6.12,
C56C10.15, 21ur-4887, C30E1.9, C35E7.4, Y51H4A.939, Y43F8B.2, Y38E10A.t2, rpl-7A, B0524.2, btbd-10, set-26, pqn-87, ZK262.19, T20D4.13, T24H10.11, C36E8.10, F14D12.11, 21ur-13033, K02A11.5, micu-3, ric-3, tre-1, spe-9, F53C3.6, R13A5.7,
C30C11.14, cft-1, F35F10.1, trap-2, F33C8.7, tomm-20, tmem-131, F31F7.5, hsp-60, fbxl-2, emc-1, T28F4.1, C25A1.15, F23B2.7, C18D11.3, 21ur-6245, pqn-51, rbg-3, Y111B2A.32, B0546.4, eif-3.E, syx-7, sec-3, K07C5.13, mrpl-12,
Y37H9A.5, stau-1, sir-2.2, jmjd-1.2, cyn-1, nhr-48, ekl-5, 21ur-8411, C18H7.12, Y87G2A.18, npp-14, prp-19, rps-28, Y73E7A.1, K07C10.2, ZK899.9, T13B5.10, F21C10.10, rpsa-1, let-70, cpi-2, hrpf-1, supr-1, sup-36, rad-54.L2,
M03C11.3, Y73B3A.21, rps-20, 21ur-2072, C05B10.19, F36H1.13, sor-3, egl-21, 21ur-12119, Y54G11A.2, soc-3, dnsn-1, K08C9.1, C35D10.1, metl-1, jtr-1, lido-3, B0524.5, hsd-1, Y105C5A.1268, otub-2, srlf-36, pms-2, mekk-3, F13D11.9,
R05F9.9, cup-2, T23F11.10, C14A6.7, nduc-2, str-51, rab-3, Y53F4B.9, F56F10.2, bre-5, F33C8.6, unc-85, atf-6, F54D5.22, thoc-5, 21ur-12502, Y39B6A.83, lsy-13, gcn-1, K10C3.9, K11H12.13, sls-2.5, cct-8, F53C11.5, rps-10,
F49F1.12, hasp-2, Y48B6A.21, pabp-2, F46G11.t1, sec-15, cap-1, C15C6.3, nduf-2.2, 21ur-3824, D2062.4, M70.8, Y25C1A.8, ptr-17, C55A6.1, pri-2, rpl-37A, C02B10.4, unc-84, F13A7.1, fkb-1, F27C1.17, bed-1, lin-9, W01D2.3,
gclm-1, Y56A3A.28, fars-2, 21ur-1261, malt-1, E02D9.1, gpc-2, C06A1.9, 21ur-10291, brc-1, F37F2.2, ZK1010.10, prp-31, C16D9.10, Y37B11A.3, ubc-26, T14F9.10, ZK849.1, F41H10.3, 21ur-13616, ceh-100, T04F8.2, nrd-1, klp-11, Y48G1C.13,
C24G6.10, C14A11.9, ubc-8, F20D12.12, pcf-11, ttc-7, R07B7.8, cyn-10, ZK899.10, 21ur-1891, lin-49, abhd-12, ztf-3, ufd-3, R05D7.2, K02C4.5, ani-1, C24H10.2, W02H3.t1, vps-25, tag-353, rde-2, M117.11, F56F3.11, ipla-6,
C06A6.2, F09A5.10, K05C4.7, T24B8.12, Y53F4B.54, Y39B6A.13, Y47D3A.32, ndua-8, Y41D4A.4, spk-1, dhhc-7, vps-72, mrck-1, gtf-2H4, cdc-6, rab-7, srh-76, pfs-2, cls-2, B0348.10, ntl-2.1, W05B2.8, pqn-39, ins-39, atp-3,
linc-18, F09C8.2, F14D2.15, ncbp-1, ife-2, adpr-1, nhr-256, imb-1, epg-7, F36D4.11, C50E10.1, R107.5, dcn-1, prcc-1, Y51A2D.40, trap-3, mig-5, T04C10.9, C09B7.2, iscu-1, Y71G12B.2, ash-2, K02A11.6, C08B11.13, F54D11.4,
F36D4.5, spd-1, M57.2, Y97E10C.1, cfim-1, Y57E12AL.6, sls-2.1, mrpl-45, mog-3, 21ur-592, lir-3, Y34D9A.3, snb-1, nosr-1, let-607, cpsf-1, F54E7.10, taf-11.3, T03G6.t1, T26G10.1, rps-19, natb-1, B0310.7, Y46E12BL.2, srz-60,
E01B7.2, Y53F4B.47, F56B3.4, cox-6B, 21ur-7955, ras-2, W02D9.2, rpl-36A, thoc-7, nurf-1, ddp-1, Y39A1A.2, pcmd-1, ppgn-1, eef-1A.2, C18A11.13, lhgd-1, W03F8.4, F54C9.14, larp-1, ZK154.t3, F23H11.5, Y52E8A.1, cel-1, prp-8,
sly-1, F27C1.2, imb-3, dnj-19, tag-281, snf-10, cpi-1, tag-340, 21ur-9015, Y39E4B.6, rpl-41.2, par-2, hxk-2, Y39A1A.21, txt-5, lias-1, pqbp-1.1, kin-14, ran-1, H06I04.8, set-21, Y57A10A.38, rpl-18A, sre-26, nhr-8,
ksr-2, lin-35, T22E5.6, Y18D10A.3, ahsa-1, ppm-2, dkc-1, Y54G9A.9, C50B6.3, 21ur-15022, lelo-2, ccf-1, Y38F2AL.10, cox-5B, unc-16, maa-1, F41D9.t3, aat-9, 21ur-3147, npp-3, lin-28, npp-6, knl-2, 21ur-12798, ZK849.6,
smy-2, 21ur-2469, F17C8.12, clp-3, F13D11.13, Y119D3B.12, C14A11.6, Y49E10.10, eel-1, R02F2.6, F12F6.13, eif-3.B, Y57A10A.14, wwp-1, H06I04.12, mcu-1, B0432.10, F01G4.6, Y37E3.27, 21ur-11966, 21ur-8889, W04D2.7, gldi-2, rpn-11, wht-9,
Y65B4BR.10, T27D1.4, famp-1, K09E4.4, K02A11.9, F42F12.4, lin-13, M02F4.t1, kin-29, sta-2, ssup-72, fipr-21, Y105C5B.1415, sms-2, azin-1, Y94H6A.3, eif-2Bbeta, cox-5A, Y39B6A.18, R06C1.10, F22E12.10, R10F2.6, npp-8, srj-26, Y49E10.34,
spcs-2, dad-1, Y59E1B.t2, 21ur-12468, T14F9.22, fah-1, E03H4.8, sri-54, Y59A8B.24, C17C3.23, M70.12, F36D3.1, 21ur-982, epg-8, ifg-1, aars-1, fubl-2, F27D4.4, F55C10.8, mir-64, nhr-50, Y37E11B.t1, F32D8.13, snpn-1, F33A8.11,
mrpl-55, Y113G7A.22, mir-56, natc-3, F44E7.17, linc-73, cav-2, spe-48, 21ur-1908, abtm-1, 21ur-13971, pdi-3, fbxb-61, F55F10.1, mif-4, C38C3.3, C01H6.8, madf-11, hpo-29, puf-9, ile-2, hmg-6, 21ur-2237, D2024.4, W06H8.5,
F02C12.3, tln-1, lgg-2, atp-1, cnb-1, sls-2.4, F26F2.7, cutl-25, 21ur-1645, ceh-38, 21ur-4612, K08F11.7, C04E7.t1, C17H12.2, H41C03.3, trm-2A, Y17D7C.3, W04B5.2, rpl-14, K10D2.5, clu-1, Y57E12AL.1, idhb-1, rpl-27A, H20J04.4,
rsp-2, Y38F2AL.12, fbxb-62, perm-3, F17C11.15, knl-3, 21ur-4138, rpl-17, ZK20.9, drr-1, tsen-34, bmy-1, Y62F5A.12, K04B12.8, atg-18, col-71, T07D3.12, alg-5, B0524.3, nduf-7, rpl-23, rps-15A, srh-2, AH9.7, nhr-68,
mfsd-13.1, Y48A6B.3, pes-9, 21ur-6736, kin-10, gmps-1, isw-1, ndx-6, T26A5.10, Y57A10B.7, M02F4.t2, 21ur-10524, Y39A1A.22, mak-2, zyg-12, nra-2, W06D4.3, unc-18, Y119D3B.t1, lgc-25, 21ur-4225, cyp-33E2, hst-2, gtf-2E2, adm-2,
aakg-5, B0491.6, F48A11.4, F47G6.3, K04G7.1, nhr-131, pfd-6, Y82E9BR.27, linc-2, B0280.22, anr-20, srv-35, mir-65, fbxa-33, F42G4.2, gpi-1, scc-2, rga-1, haf-4, F09A5.11, dap-1, linc-78, F08A8.9, uncp-18, sdc-2,
21ur-7810, pdtf-1, Y57A10A.24, W02A2.9, scav-3, W09C5.12, R03E1.t2, Y22D7AR.12, F56C3.t1, ngat-1, T06E8.4, spp-1, rpb-11, pph-4.1, W01G7.4, T19C3.11, chpf-1, zip-2, Y39G10AR.11, skr-1, spgt-1, nhr-287, ZK899.t1, gpap-1, ZK154.6,
sec-61.G, prx-19, Y34D9A.8, aka-1, C33G3.t2, W06B11.9, C08E8.12, scyl-1, C53C7.t1, vps-50, wts-1, tmbi-4, sma-3, phb-2, K11H12.12, rpl-6, sma-9, cdk-9, parp-1, tcab-1, snr-2, B0303.4, 21ur-10146, mog-4, R148.t3,
H06I04.13, ZK484.9, Y18H1A.11, aprt-1, bra-2, swp-1, parn-2, C51E3.12, polg-1, sec-22, sop-3, cyn-16, C45E1.9, K12H4.5, scp-1, 21ur-5629, ZC506.1, F55G7.1, rpl-21, rnp-6, atg-9, H06I04.9, K01A12.t4, cyc-2.1, icl-1,
21ur-15028, lsm-6, F54G2.2, W06B11.8, rpl-29, F56D5.4, C16D9.13, C01G12.9, F42G4.7, Y54G9A.8, R04B5.6, unc-23, Y37E11B.12, C08F8.13, rbc-2, 21ur-3954, Y43F4B.10, zwl-1, cdc-48.1, mut-15, F25B4.4, smi-1, Y38E10A.31, rol-3, hal-3,
rpn-2, pkhm-2, rpl-15, Y15E3A.8, sqd-1, C08D8.3, Y18H1A.2, C39E9.12, pat-6, zak-1, tbc-9, F55A11.1, R05F9.14, pinn-1, rheb-1, Y39B6A.t9, F57B10.17, ZK994.7, gfi-3, 21ur-13877, pix-1, Y41E3.8, 21ur-10296, nhr-47, slrp-1,
F14D12.10, C45B2.13, nos-3, F46G11.t2, 21ur-6692, usp-39, npp-19, rexd-1, haf-6, Y45G12B.2, tspo-1, C18B12.4, spd-5, C34C12.8, rbx-2, mig-17, nhr-105, Y15E3A.13, smu-1, vha-1, Y105C5B.19, sco-1, vha-12, tmem-107, Y104H12D.2,
eif-3.I, R12C12.13, 21ur-2771, vps-37, sma-10, Y41C4A.28, atf-4, F48F7.6, cyn-3, swsn-3, F56A8.3, attf-2, mrps-7, K08D10.13, 21ur-168, Y24D9A.10, K01A12.9, C36B1.16, kgb-1, nduf-11, mex-1, Y57G11C.33, eef-1A.1, C14F11.14, cccp-1,
R03E1.t1, zer-1, Y82E9BR.30, dpy-22, Y113G7A.13, 21ur-11143, C45G7.10, F56F3.10, F59A3.7, mir-55, R04F11.5, vps-45, hxk-3, eor-1, F13H8.2, R06A10.5, hsp-110, ndk-1, rcor-1, 21ur-4553, C06A6.14, unc-32, K04B12.2, dao-3, nucb-1,
Y18D10A.4, tag-276, Y48G8AL.18, F25D7.9, C17D12.t3, dnj-13, mir-5549, DY3.12, enee-1, his-68, Y38F2AR.16, 21ur-11431, gldi-8, F58G1.11, R05G6.4, 21ur-8802, ZK643.2, enpl-1, T06D8.11, ZK643.5, epn-1, frg-1, rsr-1, cbp-2, C28G1.t1,
Y111B2A.12, R06C1.4, F22E12.9, mrpl-30, rpb-3, CE7X_3.2, fbxa-34, dbt-1, Y48G8AL.17, rps-27A, F44E7.4, M01H9.9, drr-2, C47G2.6, F39B2.3, sop-2, F37F2.4, C15F1.15, ntl-11, rpl-12, attf-5, 21ur-14312, C09G1.2, nhr-122, cmtr-1,
W09C5.9, C02F5.15, ubq-2, ppk-3, nhr-151, R155.7, cec-5, F13E6.1, vig-1, mrpl-40, iff-2, alg-1, Y51H7C.18, dhhc-13, ife-4, tom-1, B0303.14, hadb-1, nhr-255, nasp-2, nspc-17, D1005.10, wrm-1, rpl-24, best-26,
21ur-12755, bet-2, zyg-8, W06H8.16, Y37E3.20, C55A6.10, pes-4, C27C12.4, cap-2, lrk-1, ZK697.16, R06C1.8, F56A8.10, Y73B3A.t1, ify-1, tasp-1, 21ur-12336, scpr-1, 21ur-8297, Y75B8A.34, T26C11.t1, pptr-1, Y116A8C.9, Y47D3A.1, Y54G11A.17,
tiar-2, famh-136, ets-6, bag-1, uev-1, W04D2.14, 21ur-4109, C27F2.9, 21ur-11151, nhr-58, pir-2, nsf-1, pde-6, T28B8.1, R10E11.10, K04F10.7, swsn-7, Y47D3A.5, unc-108, Y62E10A.20, chmp-7, M7.15, B0393.10, Y75B8A.32, 21ur-11187,
tag-280, 21ur-12496, cyc-1, D1046.6, tsr-2, H14E04.2, sti-1, gtf-2F2, 21ur-3758, ints-5, W06F12.7, Y71F9AL.21, ral-1, K01G5.10, T07A9.12, epg-6, C06B8.7, hat-1, npr-23, coq-3, scpl-3, C16A3.11, R08C7.16, dsh-2, trap-4,
C06A5.3, F59A3.14, F29B9.11, lig-4, atad-3, Y95B8A.6, eor-2, ima-2, 21ur-8966, spc-1, set-16, tba-2, mir-54, C08D8.6, hlh-30, R151.11, F57A10.2, klp-13, C46F11.5, ubxn-2, nhr-104, 21ur-12719, nhr-178, F25D1.11, 21ur-13751,
ints-4, rib-2, F46G11.19, eaf-1, F59B1.8, tos-1, pqn-42, mrp-2, 21ur-8401, his-37, gad-1, nhr-119, F44B9.11, efl-1, glr-6, rcat-1, C17C3.22, Y119D3B.25, H06I04.11, mics-1, attf-3, arx-3, F26E4.14, copz-1, ecps-1,
cpf-2, bath-42, ubc-3, sqv-3, acs-19, Y47H9C.12, F25D7.11, cept-2, meic-1, Y105E8A.20, polh-1, WBGene00018817, D1046.16, M117.12, smg-2, E02H9.3, K01G5.11, citk-2, sucl-1, phb-1, C09H10.13, Y57G11C.3, fer-1, Y22D7AL.10, K08B12.6,
ZC47.8, ceh-20, rpl-3, F38E11.10, Y53G8AR.6, F54E7.11, Y73E7A.5, phip-1, pccb-1, lin-53, C06A6.9, arp-1, hach-1, alg-2, rbm-7, lin-7, aps-2, icd-2, Y55F3BR.15, nhl-2, fbxb-63, R106.8, D2096.14, linc-91, srh-16,
F40F12.9, 21ur-15522, icd-1, 21ur-14492, ruvb-2, chd-7, T13C5.6, 21ur-6721, M110.3, F31D4.2, bath-36, usp-4, ZK829.13, K02A6.3, W01H2.11, R12E2.18, T26A8.4, T25G12.15, M70.7, cogc-6, Y48A6B.14, pdi-6, W04D2.4, C53C7.t2, wve-1,
linc-153, mes-3, R11E3.1, D1007.22, Y111B2A.34, tag-325, simr-1, pcn-1, sup-35, 21ur-12138, mir-4936, lsm-7, W05F2.9, jhdm-1, cox-4, dnj-9, Y39G10AL.4, mdt-9, ears-2, Y47H9C.8, sek-3, lep-2, Y55F3AR.2, 21ur-6217, F53G12.8,
hsp-90, elof-1, D1054.5, T26E3.4, par-5, F52H2.13, sre-50, C34B7.1, akir-1, pes-10, fbxc-19, K04F10.1, rme-4, ZK686.2, fat-3, mir-353, VF15C11L.1, egl-30, gst-20, copb-2, hecw-1, mtcu-2, R151.12, F28D1.13, algn-5,
Y37E3.29, ari-1.4, nduv-3, Y39B6A.5, 21ur-1357, Y39B6A.43, syd-2, F53G12.9
